GO term: retinal dehydrogenase (NAD+) activity
Species: Sus scrofa
Database: Gene Ontology annotations
Description: Catalysis of the reaction: retinal + NAD+ + H2O = retinoate + NADH. Acts on both 11-trans and 13-cis forms of retinal.
Identifier: GO:0001758
Parent terms: is a aldehyde dehydrogenase (NAD+) activity
Aspect: molecular function
Evidence codes: IBA biological aspect of ancestor; IEA electronic annotation; ISS sequence or structural similarity

Genes annotated directly (5):
- AKR1B1 (aldo-keto reductase family 1 member B): enables, IEA; ISS
- ALDH1A3 (aldehyde dehydrogenase 1 family member A3): enables, IEA
- ALDH1B1 (aldehyde dehydrogenase 1 family member B1): enables, IEA
- ALDH2 (aldehyde dehydrogenase 2 family member): enables, IEA
- ALDH8A1 (aldehyde dehydrogenase 8 family member A1): enables, IBA; IEA
